resistance to chemicals: increased (stichloroside C1)
Saccharomyces cerevisiae S288C, Saccharomyces Genome Database phenotype annotations

Parent terms: is a resistance to chemicals: increased

Genes whose perturbation gives this phenotype (1):
- MVD1 (diphosphomevalonate decarboxylase MVD1): conditional, classical genetics, semi-permissive temperature (30°C) PMID:19349972
